Organism: Homo sapiens
Source: miEAA, miRPathDB GO Biological process mature

microRNAs (10):
hsa-miR-3666, hsa-miR-18a-5p, hsa-miR-4295, hsa-miR-138-5p, hsa-miR-130a-3p, hsa-miR-454-3p, hsa-miR-615-3p, hsa-miR-301a-3p, hsa-miR-130b-3p, hsa-miR-301b-3p

microRNA set: error-free translesion synthesis
